mRNA m(6)A methyltransferase activity
Homo sapiens, Gene Ontology annotations

Catalysis of the reaction: an adenosine in mRNA + S-adenosyl-L-methionine = an N(6)-methyladenosine in mRNA + H+ + S-adenosyl-L-homocysteine. This activity is the methylation of adenines in mRNA with the consensus sequence RRACH, where R is a purine, and H is C, A, or U.

Identifier: GO:0001734
Synonyms: mRNA (N6-adenosine)-methyltransferase activity
Parent terms: is a mRNA methyltransferase activity
Aspect: molecular function
Evidence codes: EXP inferred from experiment; IBA biological aspect of ancestor; IDA direct assay; IEA electronic annotation; IMP mutant phenotype; NAS non-traceable author statement

Genes annotated directly (5):
- METTL3 (methyltransferase 3, N6-adenosine-methyltransferase complex catalytic subunit): enables, IMP PMID:22575960; IMP PMID:24284625; IDA PMID:24316715; IDA PMID:27281194; 8 more
- TMT1A (thiol methyltransferase 1A): enables, IMP PMID:34226523; EXP PMID:34980213; IEA
- METTL14 (methyltransferase 14, N6-adenosine-methyltransferase non-catalytic subunit): enables, IDA PMID:24316715
- METTL16 (methyltransferase 16, RNA N6-adenosine): enables, IDA PMID:28525753; IDA PMID:30197297; IDA PMID:30197299; IDA PMID:33428944; 2 more
- HPD (4-hydroxyphenylpyruvate dioxygenase): enables, IDA PMID:41317403; IEA

Shown not to apply (1):
- METTL14 : enables, IDA PMID:27627798

Complexes and other annotated entities (1):
- Methyltransferase complex, METTL3-METTL14: enables, NAS PMID:37349284
